# Nephrin Neph1 signaling in the kidney podocyte

Organism: Mus musculus
Source: NCI-Nature Pathway Interaction Database, Enrichment Map gene sets
Note: members projected from human orthologs

Genes (28):
- Akt1 (Akt serine/threonine kinase 1)
- Arrb2 (arrestin, beta 2)
- Bad (BCL2-associated agonist of cell death)
- Cd2ap (CD2-associated protein)
- F2rl2 (coagulation factor II thrombin receptor like 2)
- Fyn (Fyn proto-oncogene, Src family tyrosine kinase)
- Grb2 (growth factor receptor bound protein 2)
- Jun (Jun proto-oncogene, AP-1 transcription factor subunit)
- Kirrel1 (kirre like nephrin family adhesion molecule 1)
- Map2k4 (mitogen-activated protein kinase kinase 4)
- Mapk10 (mitogen-activated protein kinase 10)
- Mapk8 (mitogen-activated protein kinase 8)
- Mapk9 (mitogen-activated protein kinase 9)
- Nck1 (non-catalytic region of tyrosine kinase adaptor protein 1)
- Nck2 (non-catalytic region of tyrosine kinase adaptor protein 2)
- Nphs1 (nephrosis 1, nephrin)
- Nphs2 (nephrosis 2, podocin)
- Pard6a (par-6 family cell polarity regulator alpha)
- Pik3ca (phosphatidylinositol-4,5-bisphosphate 3-kinase catalytic subunit alpha)
- Pik3cb (phosphatidylinositol-4,5-bisphosphate 3-kinase catalytic subunit beta)
- Pik3r1 (phosphoinositide-3-kinase regulatory subunit 1)
- Plcg1 (phospholipase C, gamma 1)
- Prkci (protein kinase C, iota)
- Prkcz (protein kinase C, zeta)
- Rac1 (Rac family small GTPase 1)
- Tjp1 (tight junction protein 1)
- Trpc6 (transient receptor potential cation channel, subfamily C, member 6)
- Wasl (WASP like actin nucleation promoting factor)
